Organism: Danio rerio
Source: Gene Ontology annotations
Aspect: biological process
Evidence codes: IBA biological aspect of ancestor; IEA electronic annotation; ISS sequence or structural similarity

Genes annotated directly (1):
- apoa1a (apolipoprotein A1a): acts upstream of or within, ISS | involved in, IBA

Genes annotated directly: involved in, IEA (8):
- fdxr (ferredoxin reductase)
- gba1 (glucosylceramidase beta 1)
- lcat (lecithin-cholesterol acyltransferase)
- lipea (lipase E, hormone sensitive type a)
- lipeb (lipase E, hormone sensitive type b)
- sqleb (squalene epoxidase b)
- star (steroidogenic acute regulatory protein)
- zgc:92275 (zgc:92275)

Genes annotated directly: involved in, IBA (10):
apoa1b, apoeb, apof, cyp11a1.2, cyp27a1.1, cyp27a1.4, cyp27a2, cyp27a3, soat1, zgc:162608

Further genes annotated to more specific terms (10):
- cyp46a1.2 (cytochrome P450 family 46 subfamily A member 1, tandem duplicate 2)
- cyp46a1.3 (cytochrome P450 family 46 subfamily A member 1, tandem duplicate 3)
- cyp46a1.5 (cytochrome P450, family 46, subfamily A, polypeptide 1, tandem duplicate 5)
- cyp7a1 (cytochrome P450 family 7 subfamily A member 1)
- dhcr7 (7-dehydrocholesterol reductase)
- fdft1 (farnesyl-diphosphate farnesyltransferase 1)
- insig1 (insulin induced gene 1)
- msmo1 (methylsterol monooxygenase 1)
- mvda (mevalonate (diphospho) decarboxylase a)
- si:ch1073-429i10.1 (si:ch1073-429i10.1)

GO term: cholesterol metabolic process
The chemical reactions and pathways involving cholesterol, cholest-5-en-3 beta-ol, the principal sterol of vertebrates and the precursor of many steroids, including bile acids and steroid hormones. It is a component of the plasma membrane lipid bilayer and of plasma lipoproteins and can be found in all animal tissues.
Identifier: GO:0008203
Synonyms: cholesterol metabolism
Parent terms: is a sterol metabolic process; is a secondary alcohol metabolic process
Child terms with annotated genes: cholesterol biosynthetic process (7); cholesterol catabolic process (4)
